Organism: Mus musculus
Source: Alliance of Genome Resources disease annotations
Evidence codes: IEA electronic annotation

Associated genes (1):
- D630045J12Rik (RIKEN cDNA D630045J12 gene): implicated via orthology, IEA based on KIAA1549 (Hsa)

Disease: retinitis pigmentosa 86
A retinitis pigmentosa characterized by night blindness followed by progressive narrowing of visual fields and decline in visual acuity that has material basis in mutation in the KIAA1549 gene on chromosome 7q34.
Identifier: DOID:0112143
Synonyms: RP86
Parent terms: is a autosomal genetic disease; is a retinitis pigmentosa
